Organism: Homo sapiens
Source: ChEA3, ARCHS4 co-expression library
Content: the 300 genes whose expression follows the factor's most closely across public RNA-seq samples

Co-expressed genes (300):
EPB42, TRIM10, SPTA1, ANK1, OSBP2, SPTB, HEMGN, ABCB10, SLC25A37, FECH, GYPA, SLC4A1, TMCC2, AHSP, HMBS, KEL, ERMAP, ERFE, RHAG, TSPO2, TAL1, TFRC, RBM38, CPOX, GYPB,
E2F8, BLVRB, HBG2, FHDC1, RRM2, TLCD4, TOP2B, HBD, XPO7, RHCE, H3C2, XK, TRAK2, ALAS2, HMGB2, TMPO, CR1L, RHD, NSD2, ATAD2, TFDP1, KLF1, UHRF1, WDR76, NATD1,
CCNF, EPB41, H1-3, ESPL1, POLE, FANCI, ANKLE1, EXO1, LBR, SLC6A9, SKA1, MARCHF8, MYBL2, HBM, SMC4, KIFC1, POLQ, PIGQ, H2BC3, TFDP2, ABCC13, DCAF12, MCM10, STIL, YPEL4,
CA1, MCM7, FAM117A, BPGM, KIF11, PRDX2, DTL, E2F1, FOXO3, NUP210, HASPIN, BRCA1, KIF18B, NUDT4, H2AC13, CDC25A, HJURP, SLFN14, PKMYT1, INCENP, CDCA5, H3C7, ATAD5, H2AC17, GYPC,
EPOR, PIM1, SPC24, GYPE, PAX5, HBB, NCAPG2, DDX11, HBA1, WDR62, PCNA, ZNF367, STRADB, TOPBP1, GATA1, KIF15, CDT1, HBG1, GLRX5, DMTN, YOD1, DDI2, BLM, BMP2K, NUSAP1,
DHFR, SHCBP1, ORC1, H2AC16, H3C3, TICRR, NCAPH, FBXO5, ANKRD10, ESCO2, SMC2, ALAD, TONSL, NCAPG, TCF3, SNCA, KAT2B, RAD54L, RIPOR3, DDX12P, H4C13, H2AC8, CKAP2L, TRIM58, STK11,
MMS22L, FANCA, SPN, H2BC7, MCM5, RANBP10, SLC25A39, CHAF1A, H2BC15, GTSE1, PAQR9, MCM4, NCAPD2, PLK4, MCM8, H1-2, HBA2, FAM111B, CCNA2, H3C11, SOX6, H2AC12, MCM3, RFESD, CHAF1B,
H2BC14, TANGO2, HBQ1, CPEB4, SMIM1, CLK3, EIF2AK1, RNFT2, H4C1, H2BC6, ASPM, FOXM1, TYMS, UBAC1, NCAPD3, NFE2, MIMS2, ARHGAP11A, FBXO7, TENT5C, KLF13, GEN1, SUZ12, FEN1, ZNF850,
TCF19, EDEM1, OR2W3, CDKN2C, NDC80, LMNB1, H2BC17, PRC1, SRSF10, NUP50, HCFC1, H1-5, CLSPN, MPP1, HELLS, TIMELESS, WNK1, BRCA2, RRM1, CAT, KMT5A, BCL7A, CENPU, ST3GAL2, RNF123,
SEC14L4, CCDC163, H2BC10, PIK3AP1, LIG1, NEIL3, SMC1A, CENPO, CDC6, ETNK1, PCLAF, CHEK1, TROAP, CDC42BPB, ART4, DCAF11, TESC, BTNL10P, DNAJC9, HECTD4, ZGRF1, MKI67, H2BC5, H2BC13, ARHGAP11B,
KIF2C, CEP152, NUP155, MFSD2B, NUP153, VRK1, USP15, SIAH2, RBM15, E2F4, RBL1, ARHGAP19, CDCA7, TET3, CDC45, MPHOSPH9, AMMECR1, H4C15, GINS2, SPAG5, H4C11, CCNE2, SDE2, PAN3, LAMB2,
RAG2, XRCC3, DCK, PHOSPHO1, CENPK, NARF, UBE2O, POLA2, APP, CENPM, IGHV5-78, KIF22, PGAM5, LAPTM4A, KIF14, GINS1, MFHAS1, BRI3BP, HAUS5, CASP2, POLD1, ITGAV, CDCA8, ZWINT, RECQL4

Transcription factor: E2F2 (E2F transcription factor 2)
